oligoasthenoteratozoospermia
Homo sapiens, GenCC gene-disease validity submissions

Identifier: MONDO:0850098

Genes (1):
- DNAH12 (dynein axonemal heavy chain 12): limited (autosomal recessive, Ambry Genetics)
